Organism: Homo sapiens
Source: Harmonizome dataset Pathway Commons Protein-Protein Interactions
Set type: interacting protein
Association: protein-protein associations from low-throughput or high-throughput protein-protein interaction data
Measurement: association by data aggregation

Genes (692):
WDFY3, SACS, FKBP5, AIFM2, MAGED1, DYNLRB1, TRPM1, TUBB2B, OPHN1, UBA52, HSPB1, TUBA3C, DDX3X, MAP1A, EFNB2, HNF4A, ACTB, SIK3, DDX5, FAM117B, HDAC5, RAG1, TMPO, TAOK1, TNFRSF18,
AP2A1, PEBP1, CENPV, TRAF4, DHX58, MATN4, TUBB, SHE, RBM10, SQOR, GDF3, KCNG3, ZNF703, BMP7, CHAF1B, SMTN, TICAM1, PITX2, RALGAPA1, MAP2K4, TEX2, RBFA, SMURF1, LRP1B, MAPK1,
CDK4, LAT, PPM1L, USP4, NAV3, MAGEB10, HTATSF1, RPLP1, PADI2, KPNB1, RPL22, NPR1, MRPL14, EFNB3, SPIN3, SGO2, GEMIN5, KAT2A, TLR3, SPIN1, CLTC, CALD1, CDC42EP1, PPP2CA, MFHAS1,
LGALS7B, RPS27L, TRAF2, PHKA2, UBE2V1, CFAP91, FBXW5, WEE1, SNRPF, EPRS1, NOP10, DDX24, FERMT3, PSMD2, RPL19, HNRNPA1, CEP55, MIB2, MIB1, CKAP4, BIRC2, VIM, ROR2, CLTB, MAPK8,
LEO1, SF3B2, ARHGEF11, LUZP1, GAPDH, XKRX, GRAP2, DR1, MAPK14, TRRAP, CRK, ARRB2, PPP2R1A, TRAF3IP2, TAOK2, CDK7, GSK3B, STAT3, SH3RF1, SAG, PPM1B, CBFB, GDF9, CNTN2, BCL10,
RBX1, UBTF, MYD88, CLSTN1, SPTAN1, NFIL3, HK1, GDF15, GDF11, STRADB, PRR11, EPB41L3, BSN, ZBTB18, H2AC21, POLR3A, IARS1, ZNF586, PDS5B, PRP4K, ANLN, KMT2A, SYK, SASH1, H2AZ1,
DNAH8, SMAD7, DAZAP2, PPIA, RPL21, STAT1, ARG1, KLF10, GABRR1, VPS35, NSUN2, RPLP0P6, TDG, RANGAP1, TAB2, MAPK13, DENND6B, H3-3A, MAPK8IP1, HOXA10, ABCB1, MIDEAS, CFL1, CRKL, PLOD2,
FYB1, UBA1, CAPN1, CAD, SNRPD2, PAK5, POLG, LEFTY1, TGFB3, PPA2, CDK13, HGS, SF3B1, HDAC7, DAAM1, TAB3, DNAJA1, CNTN5, HSPA1B, RGMA, CYLD, CSN2, MSTN, LGALS1, INHBC,
TUBB4B, FRMD6, FOS, EIF2AK2, RIMS2, TCOF1, RPS2, SPATA31H1, POLE4, RPRD2, NPTX2, USP36, PLEKHH1, PIK3C2A, SHANK2, NOMO2, AFDN, BST2, PTBP1, CDC37, EPHB2, MAP3K1, DNAJB12, PRG4, UQCRFS1,
NRDC, JUN, ZNF106, MED12L, HNRNPU, MYC, CSNK1A1L, MYO1C, TADA3, ADNP, CLTA, HCFC2, LCP2, TAF2, AGK, FLNA, RBM39, HADHB, TPH1, AKTIP, PRKAR1B, CARD11, DDX47, AMHR2, LEFTY2,
PLA2G4A, ZFHX3, KIF20B, IRAK1, ACVR1C, MYOCD, BMP6, S100A9, SMYD4, H4C6, ARFGAP1, ZNF593, FOXC2, CSMD2, SERPINH1, RPL7, ARHGEF6, MEF2C, STUB1, BMP4, TNS2, EP400, TGFB1, HNRNPC, ELP1,
PRKAA2, GFPT1, TNFRSF11A, RRM1, NUCLEOLIN, RPL36, FRMPD4, AP2A2, SRRM2, MYH9, MAVS, DACT1, HSP90AA1, HDAC2, AJAP1, RPP30, STRAP, MOB1A, BMP10, MUC3A, GPR158, PSMC1, RUVBL2, ITGAL, RPL18,
XYLT1, ACTG1, RAB11FIP5, POLR1A, PPM1A, WIPF1, PHF6, CSNK2A1, MTRF1, GDNF, ACVR1, IMMT, ALPK3, MCTP2, USP2, WNT1, TRIM5, MAP3K14, ARID4B, DUSP15, YEATS2, COPS5, HOXB5, ARHGEF12, PTPN3,
FASTKD1, KIF12, FANCM, EIF4B, NPC1L1, AGPAT1, FOSL2, LRP11, TUBA4A, RNF19A, SMAD6, BCLAF1, H1-2, RRP1B, TMOD3, GTF3C4, RPL35A, PPP1R12A, ADAMTS20, PKM, RPS4X, RPL35, ZNF746, RIPK1, MAP2K6,
DGKZ, GDF7, IKBKB, EFNB1, CNOT4, MORF4L2, TRAK1, ZZEF1, TUBA1C, ABCA9, SKIL, DDX51, NOD2, AHNAK2, MAP2K3, RPLP0, SMAD3, TGFB2, VRK2, ACVR2B, YWHAE, QPCTL, RPL26L1, TUBB3, INSM1,
RAD50, EEF1A1, PHF20, PRKAB1, SRPK2, TUFM, NODAL, TICAM2, HSPA8, ZC3H7B, ETV3, FAF2, TMPRSS11A, RIPK2, TLR4, CROCC, HSPA9, MAP4K1, ACACB, CENPF, OTUD4, EEF1A2, SUCLG1, BMP8B, NOP56,
USP48, GPR25, CALM1, ST6GALNAC6, GDF1, KALRN, DARS1, RPS19, CDC26, TUBB6, ZRANB2, PPP2R3B, TNPO1, CD14, RPA1, ARHGAP17, RGMB, CAMK2A, BMP15, ABRA, HSPA5, AP4B1, DHX15, IL1B, VCP,
H1-10, MCF2L2, SCYL2, MAPK6, SIK1, ELFN1, RELA, PDHA2, H2AX, BOLA2, TGFBR2, DPM1, CTBP1, MAP3K5, ZNF740, MAP3K3, BRWD1, ALYREF, RPL11, RPLP2, TUBB2A, SUCLG2, BMPR1A, PRKAA1, CPNE1,
HJV, HSD17B4, FN1, ARHGAP21, CEP170, GDF6, TNIK, IL16, BPTF, ETV6, BECN1, RUVBL1, SGF29, MYL6, KIAA0319, RPL4, EIF2AK4, LOX, MAST4, RPL26, TIRAP, ENO1, AHNAK, NDUFS6, TMEM131L,
RFX7, NAIP, MAPK12, HIPK2, SAMD9L, CD40, HSP90AB1, NOLC1, INHBB, ERBIN, UBD, MAPK9, RBCK1, ZNF541, MAPK10, DENND3, UBB, MALT1, TBL2, NCOR1, POLR2E, HNRNPK, AP2B1, CHUK, HDAC4,
WDR77, MAP2K7, TAF1, RPS16, LIMS1, MAGI1, TRAP1, BUB1, SMC6, MYO1D, H2BC14, RUNX1, HSPA1L, IL17RA, NUP98, TRAF5, BBS10, LBX2, ZNF354B, PGD, YWHAG, ZC3H18, SIVA1, TLL1, DIP2B,
SIPA1L3, NONO, ACVRL1, RPS17, NUDT21, GDF5, DYNC2I2, PABPC1, POP4, THRAP3, TNF, HCFC1, PALD1, CSF1, KARS1, RBFOX2, PDE4D, H2AC4, CAVIN3, CDK5RAP2, PRKCQ, CAMK2D, BAHCC1, MYO18A, HIRA,
NPM1, PPIP5K2, TRABD2A, IKBKG, MRTFA, YBX1, ERH, EPC1, TRAF6, IGF2BP2, FZD10, BMP1, GDF2, IRAK2, LY96, SLC9A1, GSN, ARRB1, INHBA, CPSF2, H1-1, ACACA, CCM2L, POLR1C, ATP5PO,
CTNNA1, ATP5F1C, BIRC3, ERP44, HNRNPD, DIRAS2, ERC1, NLK, RUNX2, FZR1, SBNO2, TRIM28, IGF2BP1, CUL5, ACVR1B, TGFBR1, BMP8A, BRD10, PML, MCM4, HNRNPH1, ZBTB40, SMARCA5, PELI3, DGKE,
TNFRSF1A, LCN12, MUC5AC, TRIM8, TLL2, PDLIM4, C4A, YWHAB, RPL12, OBSCN, CDK3, SLC25A10, EXOSC1, RPL31, PPP5C, CLEC11A, DYNC1LI1, BMPR2, GDF10, ACVR2A, INHBE, SEC11C, TNR, RPS3A, PSMA3,
PPP6C, SDF4, MAP7D1, MORF4L1, CYBA, KANK2, SYNE1, MRGBP, DBNL, RPS3, CTR9, MAX, NRIP1, BMP5, HSPA6, MAP4K4, XIAP, SFPQ, PREX2, PFDN2, STK38, AP3B2, TAB1, UBE2N, TUBB4A,
UBC, SNRPD1, PINK1, RPL7A, USP10, CDV3, PRRC2A, IL17RD, ARID5B, ATM, NCOR2, BICRA, EZH2, RPL30, BMP2, CNOT11, CACNA1G, TENM2, TXN, PRMT5, ACTC1, SOCS3, ABCA1, ANXA2, EPHB1,
SETX, XRCC6, CALCOCO2, MAPK11, BMPR1B, BMP3, YAF2, ATP6V1D, RPS21, EDARADD, SNX19, EHHADH, PCBP2, SDHA, CYP2U1, HNRNPM, TPP1

Set: MAP3K7
mitogen-activated protein kinase kinase kinase 7. The protein encoded by this gene is a member of the serine/threonine protein kinase family. This kinase mediates the signaling transduction induced by TGF beta and morphogenetic protein (BMP), and controls a variety of cell functions including transcription regulation and apoptosis. In response to IL-1, this protein forms a kinase complex including TRAF6, MAP3K7P1/TAB1 and MAP3K7P2/TAB2; this complex is required for the activation of nuclear factor kappa B. This kinase can also activate MAPK8/JNK, MAP2K4/MKK4, and thus plays a role in the cell response to environmental stresses. Four alternatively spliced transcript variants encoding distinct isoforms have been reported. [provided by RefSeq, Jul 2008] (NCBI Entrez Gene Database, 6885)
Link: http://www.ncbi.nlm.nih.gov/gene/6885
